Organism: Mus musculus
Source: MSigDB 2026.2.Mm, GO biological process

Members (72):
- Tubg2 (tubulin, gamma 2)
- Kank1 (KN motif and ankyrin repeat domains 1)
- Rhoa (ras homolog family member A)
- Ccdc88c (coiled-coil domain containing 88C)
- Pcm1 (pericentriolar material 1)
- Dctn1 (dynactin 1)
- Numa1 (nuclear mitotic apparatus protein 1)
- Tubgcp2 (tubulin, gamma complex component 2)
- Cep120 (centrosomal protein 120)
- Clip3 (CAP-GLY domain containing linker protein 3)
- Fsd1 (fibronectin type 3 and SPRY domain-containing protein)
- Cpap (centrosome assembly and centriole elongation protein)
- Tppp (tubulin polymerization promoting protein)
- Kif19a (kinesin family member 19A)
- Camsap3 (calmodulin regulated spectrin-associated protein family, member 3)
- Slk (STE20-like kinase)
- Map10 (microtubule-associated protein 10)
- Limk2 (LIM domain kinase 2)
- Kif21a (kinesin family member 21A)
- Axin1 (axin 1)
- Ift88 (intraflagellar transport 88)
- Clip1 (CAP-GLY domain containing linker protein 1)
- Tubgcp4 (tubulin, gamma complex component 4)
- Hook2 (hook microtubule tethering protein 2)
- Stmn3 (stathmin-like 3)
- Clip4 (CAP-GLY domain containing linker protein family, member 4)
- Hook1 (hook microtubule tethering protein 1)
- Tln1 (talin 1)
- Cript (cysteine-rich PDZ-binding protein)
- Cep126 (centrosomal protein 126)
- Ezr (ezrin)
- Hook3 (hook microtubule tethering protein 3)
- Slain1 (SLAIN motif family, member 1)
- Ppfibp1 (PTPRF interacting protein, binding protein 1 (liprin beta 1))
- Slain2 (SLAIN motif family, member 2)
- Trpv4 (transient receptor potential cation channel, subfamily V, member 4)
- Ppfia1 (protein tyrosine phosphatase, receptor type, f polypeptide (PTPRF), interacting protein (liprin), alpha 1)
- Cav3 (caveolin 3)
- Tacc1 (transforming, acidic coiled-coil containing protein 1)
- Clasp1 (CLIP associating protein 1)
- Dync1h1 (dynein cytoplasmic 1 heavy chain 1)
- Plk1 (polo like kinase 1)
- Tubgcp6 (tubulin, gamma complex component 6)
- Ift172 (intraflagellar transport 172)
- Trdn (triadin)
- Katna1 (katanin p60 (ATPase-containing) subunit A1)
- Apc (APC, WNT signaling pathway regulator)
- Camsap2 (calmodulin regulated spectrin-associated protein family, member 2)
- Ccdc13 (coiled-coil domain containing 13)
- Tacc2 (transforming, acidic coiled-coil containing protein 2)
- Clip2 (CAP-GLY domain containing linker protein 2)
- Tubgcp5 (tubulin, gamma complex component 5)
- Camsap1 (calmodulin regulated spectrin-associated protein 1)
- Ccdc88b (coiled-coil domain containing 88B)
- Katnbl1 (katanin p80 subunit B like 1)
- Rab11a (RAB11A, member RAS oncogene family)
- Wdr73 (WD repeat domain 73)
- Cib1 (calcium and integrin binding 1)
- Tbcb (tubulin folding cofactor B)
- Pafah1b1 (platelet-activating factor acetylhydrolase, isoform 1b, subunit 1)
- Tubgcp3 (tubulin, gamma complex component 3)
- Tacc3 (transforming, acidic coiled-coil containing protein 3)
- Misp (mitotic spindle positioning)
- Dlg1 (discs large MAGUK scaffold protein 1)
- Dvl1 (dishevelled segment polarity protein 1)
- Plk3 (polo like kinase 3)
- Tubg1 (tubulin, gamma 1)
- Ccdc88a (coiled coil domain containing 88A)
- Dst (dystonin)
- Chp1 (calcineurin-like EF hand protein 1)
- Kpnb1 (karyopherin subunit beta 1)
- Pde4dip (phosphodiesterase 4D interacting protein (myomegalin))

Gene list: GOBP_CYTOPLASMIC_MICROTUBULE_ORGANIZATION
cytoplasmic microtubule organization
Exact source: GO:0031122
